Relations of Homo sapiens KIF11 in curated interaction databases, through Pathway Commons

KIF11 interacts with ABCA1 (IntAct/DIP) [PMID 25170080]; ACBD5 (BioGRID) [PMID 34079125]; ACSL3 (IntAct/BioGRID) [PMID 26496610]; ACSL5 (IntAct/BioGRID) [PMID 26496610]; ACTR10 (IntAct/BioGRID) [PMID 26496610]; ADARB2 (IntAct/BioGRID) [PMID 26496610]; ANAPC2 (BioGRID) [PMID 34079125]; ANK3 (IntAct/BioGRID) [PMID 26496610]; ANKFY1 (BioGRID) [PMID 34079125]; ANKLE2 (IntAct/BioGRID) [PMID 26496610]; ANKS6 (IntAct/BioGRID) [PMID 26496610]; ANXA1 (IntAct/BioGRID) [PMID 26496610]; ANXA7 (BioGRID) [PMID 26496610]; AP2A2 (IntAct/BioGRID) [PMID 26496610]; AP3M1 (IntAct/BioGRID) [PMID 26496610]; APEX1 (BioGRID) [PMID 28986522]; ARID4B (IntAct/BioGRID) [PMID 26496610]; ATOH1 (BioGRID) [PMID 27542412]; AURKA (HPRD) [PMID 17939994]; BAG1 (BioGRID) [PMID 33961781]; BAG2 (BioGRID) [PMID 33961781]; BAP1 (BioGRID) [PMID 35446349]; BCAS3 (BioGRID) [PMID 34240781]; BCAS4 (BioGRID) [PMID 34240781]; BCL9 (BioGRID) [PMID 31073027].
KIF11 interacts with BIRC3 (BioGRID) [PMID 30948266]; BLOC1S6 (BioGRID) [PMID 33961781]; BORCS6 (IntAct/BioGRID) [PMID 26186194, 28514442, 34079125]; BRCA1 (BioGRID) [PMID 26831064]; BRD4 (BioGRID) [PMID 31239290]; BRPF1 (IntAct/BioGRID) [PMID 26496610]; C2orf69 (IntAct/BioGRID) [PMID 26496610]; C9orf78 (BioGRID) [PMID 35241646]; CALD1 (IntAct/BioGRID) [PMID 26496610]; CANX (DIP) [PMID 25170080]; CARNMT1 (BioGRID) [PMID 26186194]; CASP1 (IntAct/BioGRID) [PMID 26186194, 28514442, 33961781]; CBY2 (IntAct/BioGRID) [PMID 28514442, 33961781]; CDC5L (IntAct/BioGRID) [PMID 20467437]; CDK1 (BioGRID/HPRD) [PMID 8548803, 9235942]; CDK7 (BioGRID) [PMID 36042349]; CEP295 (IntAct/BioGRID) [PMID 26496610]; CEP350 (IntAct/BioGRID) [PMID 26496610]; CETN2 (IntAct/BioGRID) [PMID 26496610]; CFAP184 (BioGRID) [PMID 33961781]; CFTR (IntAct/BioGRID) [PMID 17110338, 36012204]; CIT (BioGRID) [PMID 31586073]; CRBN (BioGRID) [PMID 26990986]; CUL3 (BioGRID) [PMID 35563538]; CUL4B (BioGRID) [PMID 34026424].
KIF11 interacts with CYLD (BioGRID) [PMID 27591049]; DCAF8L2 (BioGRID) [PMID 35487060]; DCTN1 (BioGRID/HPRD) [PMID 9235942]; DCTN2 (BioGRID) [PMID 34079125]; DDRGK1 (BioGRID) [PMID 32807901]; DDX51 (IntAct/BioGRID) [PMID 26496610]; DECR1 (IntAct/BioGRID) [PMID 26496610]; DGCR8 (IntAct/BioGRID) [PMID 26496610]; DHRS13 (IntAct/BioGRID) [PMID 26496610]; DLG1 (DIP) [PMID 27240320]; DMD (DIP) [PMID 25170080]; DNM3 (BioGRID) [PMID 26186194]; DPPA4 (BioGRID) [PMID 26687479]; DUSP11 (IntAct/BioGRID) [PMID 26496610]; DUSP16 (BioGRID) [PMID 33961781]; DYNLRB1 (IntAct/BioGRID) [PMID 26496610]; E2F1 (BIND/IntAct) [PMID 12808131, 34591642]; EDC4 (IntAct/BioGRID) [PMID 26496610]; EFTUD2 (BioGRID) [PMID 28515276]; EIF3A (IntAct/BioGRID) [PMID 26496610]; EIF3F (BioGRID) [PMID 31527668]; EIF3H (BioGRID) [PMID 32269044]; EIF3I (IntAct/BioGRID) [PMID 26496610]; ELAVL1 (BioGRID) [PMID 19322201]; ELK4 (IntAct/BioGRID) [PMID 31980649].
KIF11 interacts with EMC4 (BioGRID) [PMID 27342126]; EP300 (BioGRID) [PMID 33742100]; ERCC1 (BioGRID) [PMID 22353549]; ERCC4 (BioGRID) [PMID 22353549]; ESR1 (BioGRID) [PMID 33731348]; FASN (IntAct/BioGRID) [PMID 26496610]; FBP1 (BioGRID) [PMID 32041737]; FBXO6 (BioGRID) [PMID 22268729]; FGFR3 (IntAct) [PMID 34591642]; FLNA (DIP) [PMID 25170080]; FLYWCH1 (IntAct/BioGRID) [PMID 26496610]; FYN (IntAct/BioGRID) [PMID 31980649]; FZR1 (BioGRID) [PMID 33306668]; GAN (BioGRID) [PMID 26460568]; GATA3 (IntAct) [PMID 26028330]; GBF1 (BioGRID) [PMID 31519766]; GJA1 (BioGRID) [PMID 35391932]; GNB2 (BioGRID) [PMID 37689310]; GSDME (BioGRID) [PMID 36411454]; GTPBP4 (IntAct/BioGRID) [PMID 26496610]; H2AC4 (BioGRID) [PMID 27248496]; H2AC8 (BioGRID) [PMID 27248496]; H2BC12 (IntAct) [PMID 26496610]; H2BC12L (BioGRID) [PMID 26496610]; H2BC3 (BioGRID) [PMID 27248496].
KIF11 interacts with H3-3A (IntAct/BioGRID) [PMID 26496610]; H3-3B (IntAct/BioGRID) [PMID 26496610]; H3-5 (BioGRID) [PMID 26496610]; H3C1 (IntAct/BioGRID) [PMID 26496610]; H3C10 (IntAct/BioGRID) [PMID 26496610]; H3C11 (IntAct/BioGRID) [PMID 26496610]; H3C12 (IntAct/BioGRID) [PMID 26496610]; H3C2 (IntAct/BioGRID) [PMID 26496610]; H3C3 (IntAct/BioGRID) [PMID 26496610]; H3C4 (IntAct/BioGRID) [PMID 26496610]; H3C6 (IntAct/BioGRID) [PMID 26496610]; H3C7 (IntAct/BioGRID) [PMID 26496610]; H3C8 (IntAct/BioGRID) [PMID 26496610]; H4C1 (BioGRID) [PMID 27248496]; H4C11 (BioGRID) [PMID 27248496]; H4C12 (BioGRID) [PMID 27248496]; H4C13 (BioGRID) [PMID 27248496]; H4C14 (BioGRID) [PMID 27248496]; H4C15 (BioGRID) [PMID 27248496]; H4C16 (BioGRID) [PMID 27248496]; H4C2 (BioGRID) [PMID 27248496]; H4C3 (BioGRID) [PMID 27248496]; H4C4 (BioGRID) [PMID 27248496]; H4C5 (BioGRID) [PMID 27248496]; H4C6 (BioGRID) [PMID 27248496].
KIF11 interacts with H4C8 (BioGRID) [PMID 27248496]; H4C9 (BioGRID) [PMID 27248496]; HDLBP (IntAct/BioGRID) [PMID 26496610]; HSPA1A (BioGRID) [PMID 33961781]; HSPA1B (BioGRID) [PMID 33961781]; HSPA2 (BioGRID) [PMID 33961781]; HSPA5 (BioGRID) [PMID 36042349]; HSPA7 (BioGRID) [PMID 33961781]; HSPA8 (BioGRID) [PMID 32687490, 33961781]; HSPB8 (IntAct/BioGRID) [PMID 26496610]; IFI16 (BioGRID) [PMID 31665637]; IKBKE (IntAct) [PMID 14743216]; ILVBL (IntAct/BioGRID) [PMID 26496610]; INSYN1 (BioGRID) [PMID 33961781]; IRAK4 (IntAct/BioGRID) [PMID 26496610]; ISCA1 (BioGRID) [PMID 33961781]; KAT2B (BioGRID) [PMID 17707232]; KATNAL2 (IntAct) [PMID 26929214]; KATNIP (IntAct) [PMID 26714646]; KIF23 (BioGRID) [PMID 31586073]; KIF5A (BioGRID) [PMID 22939629]; KMT2A (IntAct/BioGRID) [PMID 26496610]; KRT10 (BioGRID) [PMID 7776974]; LAMB1 (IntAct/BioGRID) [PMID 26496610]; LATS1 (BioGRID) [PMID 35941108].
KIF11 interacts with LDHA (IntAct/BioGRID) [PMID 26496610]; LINC01587 (BioGRID) [PMID 28514442, 33961781]; LMBR1L (BioGRID) [PMID 31073040]; LRRK2 (IntAct) [PMID 24687852]; LUZP1 (IntAct/BioGRID) [PMID 26496610]; MAP4 (IntAct/BioGRID) [PMID 26496610]; MAPRE1 (BioGRID) [PMID 34079125]; MAPRE3 (BioGRID) [PMID 34079125]; MAX (BIND) [PMID 12808131]; MED14 (IntAct/BioGRID) [PMID 26496610]; MED4 (IntAct/BioGRID) [PMID 25281560]; MEPCE (BioGRID) [PMID 17643375]; METTL13 (BioGRID) [PMID 26496610]; MINDY4 (BioGRID) [PMID 29795372]; MLF1 (IntAct/BioGRID) [PMID 26186194, 28514442, 33961781]; MLST8 (IntAct/BioGRID) [PMID 26496610]; MN1 (BioGRID) [PMID 31839203]; MRPL27 (IntAct/BioGRID) [PMID 26496610]; MTA1 (IntAct) [PMID 26028330]; MTUS1 (IntAct/BioGRID) [PMID 26496610]; MYC (BIND/BioGRID) [PMID 12808131, 29467282]; MYO1C (IntAct/BioGRID) [PMID 26496610]; MYSM1 (BioGRID) [PMID 17707232]; NAA11 (BioGRID) [PMID 33961781]; NAA40 (BioGRID) [PMID 33916271].
KIF11 interacts with NCOR1 (BioGRID) [PMID 14527417, 35831314]; NDN (IntAct/BioGRID) [PMID 32529326]; NEUROG1 (BioGRID) [PMID 26496610]; NINL (BioGRID) [PMID 26485645]; NOL7 (IntAct/BioGRID) [PMID 26496610]; NOLC1 (IntAct/BioGRID) [PMID 26496610]; NPAS1 (BioGRID) [PMID 33961781]; NPM1 (BioGRID) [PMID 23402259]; NSD2 (BioGRID) [PMID 24923560]; NT5DC3 (IntAct/BioGRID) [PMID 26496610]; NTRK1 (BioGRID) [PMID 25921289]; NUDCD2 (BioGRID) [PMID 32665550]; NUTM2F (IntAct) [PMID 35016035]; ORC2 (IntAct/BioGRID) [PMID 26496610]; PABIR1 (IntAct/BioGRID) [PMID 26496610]; PAGE4 (BioGRID) [PMID 32698014]; PAK4 (IntAct) [PMID 29100370]; PAN2 (BioGRID) [PMID 23398456]; PCID2 (IntAct/BioGRID) [PMID 26496610]; PDE3A (IntAct/BioGRID) [PMID 26496610]; PDZD8 (BioGRID) [PMID 35271311]; PEX14 (IntAct/BioGRID) [PMID 21525035]; PFKM (IntAct/BioGRID) [PMID 26496610]; PFN1 (BioGRID) [PMID 34079125]; PHLPP1 (BioGRID) [PMID 33397691].
KIF11 interacts with PI4K2A (BioGRID) [PMID 26344197]; PINK1 (BioGRID) [PMID 21151955]; PKD1L2 (BioGRID) [PMID 33961781]; PLEKHA4 (BioGRID) [PMID 31091453]; PLEKHA5 (IntAct/BioGRID) [PMID 26496610]; PNMA3 (IntAct/BioGRID) [PMID 26496610]; PPARG (BioGRID) [PMID 19596656]; PPP1R15A (IntAct) [PMID 29109149]; PRELID2 (BioGRID) [PMID 33961781]; PRKCA (IntAct/BioGRID) [PMID 26496610]; PRKCZ (BioGRID) [PMID 29491746]; PRKN (BioGRID) [PMID 35256949, 35509820, 35987950]; PRMT1 (BioGRID) [PMID 34728620]; PRR3 (IntAct/BioGRID) [PMID 26496610]; PSMD14 (BioGRID) [PMID 30745168]; PTEN (DIP/BioGRID) [PMID 27240320, 30631154]; PTPRM (BioGRID) [PMID 28675297]; QKI (BioGRID) [PMID 33961781]; RAPGEF2 (BioGRID) [PMID 25332235]; RARA (BioGRID) [PMID 23402259]; RBM28 (IntAct/BioGRID) [PMID 26496610]; RBM45 (IntAct/BioGRID) [PMID 26496610]; RC3H1 (BioGRID) [PMID 26170170, 30209976]; RC3H2 (BioGRID) [PMID 30209976]; RDX (BioGRID) [PMID 33961781].
KIF11 interacts with RIOK1 (BioGRID) [PMID 21081503]; RNF20 (BioGRID) [PMID 27557628]; RNF31 (BioGRID) [PMID 27545878]; RNF40 (BioGRID) [PMID 27557628]; RPAP1 (BioGRID) [PMID 17643375]; RPL23A (IntAct/BioGRID) [PMID 26496610]; RPL28 (IntAct/BioGRID) [PMID 26496610]; RPL32 (IntAct/BioGRID) [PMID 26496610]; RPL36AL (IntAct/BioGRID) [PMID 26496610]; RPL37A (IntAct/BioGRID) [PMID 26496610]; RPS23 (IntAct/BioGRID) [PMID 26496610]; RPS3A (IntAct/BioGRID) [PMID 26496610]; RPS6 (IntAct/BioGRID) [PMID 26496610]; RUFY1 (BioGRID) [PMID 36282215]; SMURF1 (BioGRID) [PMID 23184937]; SMURF2 (BioGRID) [PMID 35692762]; SNAI1 (BioGRID) [PMID 29331416]; SNRNP27 (BioGRID) [PMID 26496610]; SNRNP70 (BioGRID) [PMID 26344197]; SNRPD3 (IntAct/BioGRID) [PMID 26496610]; SNW1 (IntAct/BioGRID) [PMID 20467437]; SPATS2 (IntAct/BioGRID) [PMID 26496610]; SPDL1 (BioGRID) [PMID 30258100]; SPIRE2 (IntAct/BioGRID) [PMID 26496610]; SQSTM1 (BioGRID) [PMID 33545068].
KIF11 interacts with SRPK2 (BioGRID) [PMID 26167880]; STIP1 (BioGRID) [PMID 33239621]; STXBP5L (BioGRID) [PMID 25002582]; SUMO2 (BioGRID) [PMID 32786267]; SUV39H1 (IntAct/BioGRID) [PMID 26496610]; TACC3 (IntAct/BioGRID) [PMID 26496610]; TAF1 (BIND) [PMID 12808131]; TBL1X (BioGRID) [PMID 35831314]; TBL1XR1 (BioGRID) [PMID 35831314]; TFDP3 (IntAct/BioGRID) [PMID 26186194, 28514442, 33961781]; TIPARP (BioGRID) [PMID 35439318]; TLN1 (IntAct/BioGRID) [PMID 26496610]; TMEM131L (IntAct/BioGRID) [PMID 26496610]; TNF (BioGRID) [PMID 27545878]; TNFAIP3 (BioGRID) [PMID 19615732]; TNIP3 (IntAct) [PMID 19615732]; TOLLIP (BioGRID) [PMID 33545068]; TP53 (BioGRID) [PMID 32807901]; TRAF4 (BioGRID) [PMID 16969126, 35692762]; TRIM28 (BioGRID) [PMID 29955894]; TRIM33 (BioGRID) [PMID 35831314, 36261009]; TRIM6 (BioGRID) [PMID 31992359]; TRIM67 (BioGRID) [PMID 36215168]; TRIM8 (BioGRID) [PMID 31904480]; TRIP4 (IntAct/BioGRID) [PMID 26496610].
KIF11 interacts with UBE2M (BioGRID) [PMID 28581483]; UBQLN2 (BioGRID) [PMID 30442662]; UFL1 (BioGRID) [PMID 32807901]; ULK2 (IntAct) [PMID 20562859]; UTRN (DIP) [PMID 25170080]; VCL (BioGRID) [PMID 34079125]; VIRMA (BioGRID) [PMID 29507755]; WDR76 (BioGRID) [PMID 27248496]; YWHAH (IntAct/BioGRID) [PMID 36931259]; YWHAZ (BioGRID) [PMID 25770209]; ZBTB2 (BioGRID) [PMID 33961781]; ZGRF1 (IntAct/BioGRID) [PMID 26496610]; ZKSCAN8 (IntAct/BioGRID) [PMID 26496610]; ZNF598 (BioGRID) [PMID 28685749]; ZRANB1 (BioGRID) [PMID 35944360].
KIF11 is in a complex with CORO2A (CORUM) [PMID 14527417]; GPS2 (CORUM) [PMID 14527417]; HDAC3 (CORUM) [PMID 14527417]; KAT2B (CORUM) [PMID 17707232]; KDM4A (CORUM) [PMID 14527417]; MYSM1 (CORUM) [PMID 17707232]; NCOR1 (CORUM) [PMID 14527417]; TBL1X (CORUM) [PMID 14527417]; TBL1XR1 (CORUM) [PMID 14527417]; TRIM33 (CORUM) [PMID 14527417]; ZBTB33 (CORUM) [PMID 14527417].